# DUX4 (double homeobox 4)

Organism: Homo sapiens
Source: TransmiR v3, ChIP-seq

Level 1: binding at a predicted promoter (154):
hsa-mir-411 hsa-mir-6074 hsa-mir-5047 hsa-mir-3918 hsa-mir-3613 hsa-mir-4324 hsa-mir-4724 hsa-mir-508 hsa-mir-920 hsa-mir-758 hsa-mir-3118-3 hsa-mir-491 hsa-mir-7975 hsa-mir-10526 hsa-mir-7974 hsa-mir-1268a hsa-mir-603 hsa-mir-3136 hsa-mir-568 hsa-mir-3134 hsa-mir-329-2 hsa-mir-4268 hsa-mir-592 hsa-mir-101-1 hsa-mir-6885
hsa-mir-3200 hsa-mir-6514 hsa-mir-4453 hsa-mir-206 hsa-mir-10396a hsa-mir-3919 hsa-mir-6745 hsa-mir-4718 hsa-mir-4709 hsa-mir-1197 hsa-mir-548ar hsa-mir-4264 hsa-mir-4796 hsa-mir-329-1 hsa-mir-543 hsa-mir-100 hsa-mir-6082 hsa-mir-6512 hsa-mir-7852 hsa-mir-3652 hsa-mir-1204 hsa-mir-200b hsa-mir-548ax hsa-mir-1205 hsa-mir-8074
hsa-mir-625 hsa-mir-7850 hsa-mir-3671 hsa-mir-8076 hsa-mir-4746 hsa-mir-125b-1 hsa-mir-548h-5 hsa-mir-571 hsa-mir-323a hsa-mir-16-1 hsa-mir-636 hsa-mir-4504 hsa-mir-380 hsa-mir-4704 hsa-mir-10522 hsa-mir-4433a hsa-mir-12127 hsa-mir-6842 hsa-mir-3064 hsa-mir-7856 hsa-mir-3916 hsa-mir-6790 hsa-mir-4776-1 hsa-mir-1193 hsa-mir-3655
hsa-mir-3118-4 hsa-mir-663a hsa-mir-1206 hsa-mir-2114 hsa-mir-4801 hsa-mir-548aj-2 hsa-mir-548h-1 hsa-mir-494 hsa-let-7a-2 hsa-mir-8055 hsa-mir-4509-1 hsa-mir-548f-4 hsa-mir-556 hsa-mir-664a hsa-mir-4699 hsa-mir-4731 hsa-mir-504 hsa-mir-379 hsa-mir-5690 hsa-mir-4509-2 hsa-mir-4667 hsa-mir-4778 hsa-mir-3118-2 hsa-mir-3606 hsa-mir-3162
hsa-mir-1245a hsa-mir-3120 hsa-mir-299 hsa-mir-4654 hsa-mir-3160-2 hsa-mir-30e hsa-mir-564 hsa-mir-7156 hsa-mir-3924 hsa-mir-4759 hsa-mir-125b-2 hsa-mir-4280 hsa-mir-30c-1 hsa-mir-4477a hsa-mir-548v hsa-mir-933 hsa-mir-15a hsa-let-7c hsa-mir-10523 hsa-mir-122b hsa-mir-548s hsa-mir-1178 hsa-mir-6739 hsa-mir-548a-1 hsa-mir-7515
hsa-mir-1207 hsa-mir-200a hsa-mir-99a hsa-mir-4454 hsa-mir-28 hsa-mir-3648-2 hsa-mir-4509-3 hsa-mir-588 hsa-mir-4644 hsa-mir-3150a hsa-mir-3929 hsa-mir-4685 hsa-mir-4729 hsa-mir-429 hsa-mir-3183 hsa-mir-4501 hsa-mir-1321 hsa-mir-661 hsa-mir-4686 hsa-mir-6844 hsa-mir-645 hsa-mir-4749 hsa-mir-128-1 hsa-mir-6854 hsa-mir-10397
hsa-mir-4799 hsa-mir-766 hsa-mir-4451 hsa-mir-495

Level 2: binding at a promoter supported by high-throughput data (10):
hsa-mir-1270, hsa-mir-1343, hsa-mir-137, hsa-mir-2682, hsa-mir-3944, hsa-mir-4642, hsa-mir-4727, hsa-mir-4760, hsa-mir-583, hsa-mir-922
